microRNA set: GO0030306 adp ribosylation factor binding
Species: Homo sapiens
Database: miEAA, miRWalk GO mature

microRNAs (13):
hsa-miR-744-5p, hsa-miR-335-5p, hsa-miR-92a-3p, hsa-miR-124-3p, hsa-miR-26b-5p, hsa-miR-196a-5p, hsa-miR-24-3p, hsa-miR-103a-3p, hsa-miR-423-5p, hsa-miR-615-3p, hsa-miR-26a-5p, hsa-miR-484, hsa-miR-23a-3p
